Disease: pituitary-dependent Cushing's disease
Species: Homo sapiens
Database: Rat Genome Database disease ontology annotations
Description: A disease of the PITUITARY GLAND characterized by the excess amount of ADRENOCORTICOTROPIC HORMONE secreted. This leads to hypersecretion of cortisol (HYDROCORTISONE) by the ADRENAL GLANDS resulting in CUSHING SYNDROME.
Identifier: DOID:3946
Synonyms: Cushing disease; inappropriate ACTH secretion syndrome; Inappropriate Adrenocorticotropic Hormone Secretion; overproduction of ACTH; Pituitary ACTH Hypersecretion; Pituitary Cushing Disease
Parent terms: is a hyperpituitarism
Evidence codes: EXP inferred from experiment; IAGP association of genotype and phenotype; ISS sequence or structural similarity

Genes annotated directly (5):
- PPARG (peroxisome proliferator activated receptor gamma): EXP from CTD PMID:16809932
- USP8 (ubiquitin specific peptidase 8): EXP from CTD PMID:25485838; IAGP from ClinVar
- SCG5 (secretogranin V): ISS from MouseDO
- AIP (AHR interacting HSP90 co-chaperone): IAGP from ClinVar PMID:17360484; IAGP from ClinVar PMID:24050928; IAGP from ClinVar PMID:25741868
- POMC (proopiomelanocortin): EXP from CTD PMID:16809932
